Organism: Mus musculus
Source: Gene Ontology annotations
Aspect: biological process
Evidence codes: IEA electronic annotation; ISO sequence orthology

Genes annotated directly (1):
- Atf6 (activating transcription factor 6): involved in, IEA; ISO

GO term: positive regulation of ATF6-mediated unfolded protein response
Any process that activates or increases the frequency, rate or extent of the ATF6-mediated unfolded protein response.
Identifier: GO:1903893
Synonyms: positive regulation of activating transcription factor 6 signaling in unfolded protein response; positive regulation of ATF6 branch of UPR; positive regulation of endoplasmic reticulum unfolded protein response; ATF6 signaling; positive regulation of UPR signaling by ATF6 stress sensor; up regulation of activating transcription factor 6 signaling in unfolded protein response; up regulation of ATF6 branch of UPR
Parent terms: is a positive regulation of endoplasmic reticulum unfolded protein response; is a regulation of ATF6-mediated unfolded protein response
Regulates: positively regulates ATF6-mediated unfolded protein response
